ZNF254 (zinc finger protein 254)
Homo sapiens, ChEA3 tissue library, adipose

Content: genes co-expressed with the factor in samples of this tissue

Co-expressed genes (300):
ZKSCAN2, GSG1L, ZNF594, PLPP2, TPK1, ANKRD45, NEMP2, BRDT, RPL29P33, RP11-603B24.1, TPT1P9, MBOAT1, C12orf56, CD200R1, RPP38, GTF2H2C, SAMD14, TMEM68, PRICKLE3, CABLES2, MARCKSL1P2, HPGDS, AMZ2P1, LRRN1, MAP3K4,
APAF1, RNGTT, DENND5B, CTD-2026D20.3, SERTAD3, RBM14, ARMCX4, COG5, WDR7, MORC3, BCL10, L3MBTL2, TUBGCP4, TBCK, RPUSD4, ARHGAP32, STAMBPL1, IQCE, TCP11L2, KATNAL1, PRKAG2, MIER2, DMGDH, GGPS1, MPPE1,
SETBP1, GFOD1, COQ5, SPPL3, GTF2A1, FNBP1, KCNA2, LDLRAD4, ZNF37A, WAPL, GAN, SOX11, LSM10, B9D2, TSC1, SNX13, D2HGDH, VRK2, SKIC2, HOXB4, TRANK1, ANKRD36, RSPRY1, N4BP1, PDGFRL,
AC006509.7, NDEL1, TPTEP1, EGLN1, ZFX, KIAA0232, SHANK1, NOL3, CLK4, ANKFY1, CLN5, DPYD, RO60, RASGRP3, MAP2K3, CCDC93, KPNA3, TBC1D10B, HSF1, STXBP5, ANKHD1, PACSIN2, HERC4, ATP5MC3, MVB12A,
VPS35, ISYNA1, MOB3A, PBRM1, MEA1, PLEKHG2, BACE1, BAG1, MAPK1, CHST3, ANKRD36C, FXYD1, CAMKK2, KLF15, CPSF2, TMEM120B, NSFL1C, EPS15, DENND3, SNHG32, RBBP4, NUFIP2, TBC1D14, KDELR3, CSKMT,
RABGGTB, FNTA, FLRT2, RP11-701H24.9, ARPC1A, PITPNA, ARID1B, PBX1, SH3BP2, LGMN, SLC2A4, SLC2A1, MAST4, UBAP2, ZFAND3, ARMC10, H2BC18, CAMK2D, RPL3, RP11-212D3.2, CLIC5, REREP1Y, RBMY2TP, RP11-359P18.2, RP11-846F4.10,
RP11-98H4.4, OR4G11P, CTC-369M3.1, RBMY2BP, AC009491.2, RPSAP65, SAPCD2P1, RBMY2AP, RBMY2CP, RBMY2DP, RP11-502F1.2, RP11-457D20.1, AC093787.1, RP11-77B22.1, RP11-529P9.1, PIK3IP1, USP24, OR5B10P, CTHRC1P1, KATNBL1P1, RP11-843B15.3, USP9YP13, HSFY5P, AC007115.3, BNIP3P35,
LIN28AP1, OR13Z2P, C1QL1P1, RP11-138C24.2, RP11-427G18.1, KRT16P5, RP1-169P22.2, USP34, TRAJ50, RP11-453N3.1, OR5H4P, AC106883.1, AC011155.1, ARL2BPP5, TBC1D3P6, EPPIN-WFDC6, MTCO2P3, OR51T1, AC008984.5, AC007064.22, RP11-643N23.1, RP5-1100H13.3, OR5H5P, TSPY20P, RP11-758M4.3,
LL0XNC01-177E8.2, AC010141.1, DLGAP5P1, RP11-10A14.8, AC006328.9, AC009494.3, RP1-202I21.3, TRIM60P3Y, RP11-42L13.2, TRAV32, RP11-268G12.2, OR4A43P, RP11-440L16.1, RP11-130N24.2, MRPL57P1, RP11-407A16.8, ARL2BPP8, RP11-15D14.2, SQSTM1P1, RP11-489M13.3, CTC-360J11.6, AC171558.1, GS1-164F24.1, RP11-313I2.13, RP11-281H11.2,
RP11-498M14.2, RP5-998G20.1, IGKV2-23, RP11-293G6__B.8, RP3-377O6.2, RP11-382F24.1, RPS17P17, RP11-441G8.1, AC009237.6, RP11-298E10.1, RP1-90J4.2, CTC-280C13.1, IGLVI-68, RPL19P1, RP1-209B9.2, POLR3KP1, ELOCP14, ELOCP7, CTD-2008P7.7, RP11-157E21.2, COX5BP8, CDRT15P5, IGHD3-10, MAGEA9, MTHFD2P2,
CH17-223I5.10, RP11-359P18.5, RP11-688H10.1, MLECP1, KRT8P38, RP11-65E10.1, FTH1P9, RP11-467I20.5, RP11-196D18.2, RP5-1193P9.4, RP11-529O20.2, ZYG11AP1, KRTAP25-1, CYCSP8, RP11-379J13.1, CDY1B, DEFB133, USP9YP34, RP11-10G15.4, CDY2B, GS1-466O4.3, PRAMEF26, RP11-93H12.3, RPL37P21, USP9YP12,
USP9YP27, RPL32P14, RP11-529A4.10, OR10U1P, MRPL50P4, FTH1P6, CIR1P3, LCN1P2, RP11-45H22.2, CTD-2057J6.1, RP11-554L12.2, AC133104.2, RP11-134N8.2, OR7A18P, OR5D13, RP11-76H14.5, RP11-421H10.2, RP11-432M8.20, LSM1P2, ABC12-47043100G14.2, RP11-846F4.14, RP1-138A5.2, PPP1R1AP2, RP5-1004I9.2, RP11-139F9.1
